Gene set: SNU81 LARGE INTESTINE
Species: Homo sapiens
Database: Enrichr library Cancer Cell Line Encyclopedia
Set type: genes highly expressed in a cancer cell line relative to other lines
Resource: https://portals.broadinstitute.org/ccle/home

Genes (141):
- ABO (ABO, alpha 1-3-N-acetylgalactosaminyltransferase and alpha 1-3-galactosyltransferase)
- AHCYL2 (adenosylhomocysteinase like 2)
- ALDH1L1 (aldehyde dehydrogenase 1 family member L1)
- ALDOB (aldolase, fructose-bisphosphate B)
- ALOXE3 (arachidonate epidermal lipoxygenase 3)
- ALPI (alkaline phosphatase, intestinal)
- ANXA13 (annexin A13)
- ARHGDIG (Rho GDP dissociation inhibitor gamma)
- ASCL2 (achaete-scute family bHLH transcription factor 2)
- ATP10B (ATPase phospholipid transporting 10B (putative))
- AXIN2 (axin 2)
- BAIAP2L2 (BAR/IMD domain containing adaptor protein 2 like 2)
- BTC (betacellulin)
- C9orf152 (chromosome 9 open reading frame 152)
- CA1 (carbonic anhydrase 1)
- CA13 (carbonic anhydrase 13)
- CADPS (calcium dependent secretion activator)
- CAPN5 (calpain 5)
- CASP5 (caspase 5)
- CBX4 (chromobox 4)
- CCT6B (chaperonin containing TCP1 subunit 6B)
- CD300LD-AS1 (CD300LD antisense RNA 1)
- CDH17 (cadherin 17)
- CDHR5 (cadherin related family member 5)
- CDX1 (caudal type homeobox 1)
- CDX2 (caudal type homeobox 2)
- CEACAM5 (CEA cell adhesion molecule 5)
- CEP170B (centrosomal protein 170B)
- CFAP70 (cilia and flagella associated protein 70)
- CFAP92 (cilia and flagella associated protein 92 (putative))
- CLDN15 (claudin 15)
- CLRN3 (clarin 3)
- COX6B2 (cytochrome c oxidase subunit 6B2)
- CPEB3 (cytoplasmic polyadenylation element binding protein 3)
- CPNE7 (copine 7)
- DEGS2 (delta 4-desaturase, sphingolipid 2)
- DMGDH (dimethylglycine dehydrogenase)
- DPEP1 (dipeptidase 1)
- DSG3 (desmoglein 3)
- EDAR (ectodysplasin A receptor)
- EFNB1 (ephrin B1)
- EPS8L3 (EPS8 signaling adaptor L3)
- ERN2 (endoplasmic reticulum to nucleus signaling 2)
- EXD3 (exonuclease 3'-5' domain containing 3)
- FAM131B (family with sequence similarity 131 member B)
- FHIP1B (FHF complex subunit HOOK interacting protein 1B)
- FN3K (fructosamine 3 kinase)
- FOLH1 (folate hydrolase 1)
- FRAS1 (Fraser extracellular matrix complex subunit 1)
- FUT2 (fucosyltransferase 2 (H blood group))
- FUT3 (fucosyltransferase 3 (Lewis blood group))
- FUT6 (fucosyltransferase 6)
- GFPT1 (glutamine--fructose-6-phosphate transaminase 1)
- GGT6 (gamma-glutamyltransferase 6)
- GPA33 (glycoprotein A33)
- GPR35 (G protein-coupled receptor 35)
- GUCA1B (guanylate cyclase activator 1B)
- GUCY2C (guanylate cyclase 2C)
- HCG26 (HLA complex group 26)
- HEPH (hephaestin)
- HYAL1 (hyaluronidase 1)
- IL20RA (interleukin 20 receptor subunit alpha)
- IQCN (IQ motif containing N)
- IYD (iodotyrosine deiodinase)
- KCNJ14 (potassium inwardly rectifying channel subfamily J member 14)
- KDM7A (lysine demethylase 7A)
- KLF3-AS1 (KLF3 antisense RNA 1)
- LEMD1 (LEM domain containing 1)
- LGALS4 (galectin 4)
- LGR6 (leucine rich repeat containing G protein-coupled receptor 6)
- LINC03040 (long independently transcribed non-coding RNA 3040)
- LOC100131434
- LOC100505989
- LOC100506373
- LOC100506713
- LOC338651
- LOC646808
- LOC728978
- LRAT (lecithin retinol acyltransferase)
- LRRC19 (leucine rich repeat containing 19)
- LRRC66 (leucine rich repeat containing 66)
- LTBP4 (latent transforming growth factor beta binding protein 4)
- MALRD1 (MAM and LDL receptor class A domain containing 1)
- MIA2 (MIA SH3 domain ER export factor 2)
- MISP (mitotic spindle positioning)
- MKNK2 (MAPK interacting serine/threonine kinase 2)
- MKX (mohawk homeobox)
- MLXIPL (MLX interacting protein like)
- MUC13 (mucin 13, cell surface associated)
- MUC17 (mucin 17, cell surface associated)
- MXD1 (MAX dimerization protein 1)
- MYH14 (myosin heavy chain 14)
- MYH4 (myosin heavy chain 4)
- MYO7B (myosin VIIB)
- NBR2 (neighbor of BRCA1 lncRNA 2)
- NGEF (neuronal guanine nucleotide exchange factor)
- NR1I2 (nuclear receptor subfamily 1 group I member 2)
- ODAM (odontogenic, ameloblast associated)
- OSBPL7 (oxysterol binding protein like 7)
- PDE4C (phosphodiesterase 4C)
- PDIA2 (protein disulfide isomerase family A member 2)
- PHF12 (PHD finger protein 12)
- PHGR1 (proline, histidine and glycine rich 1)
- PITPNM3 (PITPNM family member 3)
- PKD1 (polycystin 1, transient receptor potential channel interacting)
- PPARA (peroxisome proliferator activated receptor alpha)
- PRAP1 (proline rich acidic protein 1)
- PRR22 (proline rich 22)
- PRSS1 (serine protease 1)
- PSORS1C1 (psoriasis susceptibility 1 candidate 1)
- PTK6 (protein tyrosine kinase 6)
- PTPRH (protein tyrosine phosphatase receptor type H)
- RAPGEFL1 (Rap guanine nucleotide exchange factor like 1)
- RBCK1 (RANBP2-type and C3HC4-type zinc finger containing 1)
- REG4 (regenerating family member 4)
- RGS9 (regulator of G protein signaling 9)
- SACK1E (scaffolding CK1 anchoring protein E)
- SAMD5 (sterile alpha motif domain containing 5)
- SI (sucrase-isomaltase)
- SLC22A3 (solute carrier family 22 member 3)
- SLC35D3 (solute carrier family 35 member D3)
- SLC44A4 (solute carrier family 44 member 4)
- SLC67A1-AS (SLC67A1 antisense RNA)
- SLC6A9 (solute carrier family 6 member 9)
- SMIM11 (small integral membrane protein 11)
- SPPL2B (signal peptide peptidase like 2B)
- TBX3 (T-box transcription factor 3)
- THRA (thyroid hormone receptor alpha)
- TMED6 (transmembrane p24 trafficking protein 6)
- TMEM80 (transmembrane protein 80)
- TNNT2 (troponin T2, cardiac type)
- TPRXL (tetrapeptide repeat homeobox like (pseudogene))
- TRMT10A (tRNA methyltransferase 10A)
- TUBAL3 (tubulin alpha like 3)
- UBXN10 (UBX domain protein 10)
- UGT2B15 (UDP glucuronosyltransferase family 2 member B15)
- USH1C (USH1 protein network component harmonin)
- ZBTB7A (zinc finger and BTB domain containing 7A)
- ZBTB7B (zinc finger and BTB domain containing 7B)
- ZMYND15 (zinc finger MYND-type containing 15)
- ZNF385C (zinc finger protein 385C)
